Organism: Homo sapiens
Source: miEAA, GO Annotations indirect mature

microRNAs (72):
hsa-miR-520a-3p, hsa-miR-93-5p, hsa-miR-526b-3p, hsa-miR-4524a-5p, hsa-miR-20a-5p, hsa-miR-520b-3p, hsa-miR-6501-5p, hsa-miR-122-5p, hsa-miR-8082, hsa-miR-646, hsa-miR-335-5p, hsa-miR-150-5p, hsa-miR-6131, hsa-miR-3198, hsa-miR-497-5p, hsa-miR-3976, hsa-miR-744-3p, hsa-miR-195-5p, hsa-miR-302b-3p, hsa-miR-7-5p, hsa-miR-4731-5p, hsa-miR-17-5p, hsa-miR-1289, hsa-miR-424-5p, hsa-miR-6506-5p,
hsa-miR-877-3p, hsa-miR-4309, hsa-miR-495-3p, hsa-miR-6778-3p, hsa-miR-98-5p, hsa-miR-1324, hsa-miR-15b-5p, hsa-miR-4294, hsa-miR-15a-5p, hsa-miR-4781-3p, hsa-let-7b-5p, hsa-miR-520c-3p, hsa-miR-1179, hsa-miR-374b-3p, hsa-miR-20b-5p, hsa-miR-186-5p, hsa-miR-519d-3p, hsa-miR-302a-3p, hsa-miR-4524b-5p, hsa-miR-4423-5p, hsa-miR-106a-5p, hsa-miR-373-3p, hsa-miR-320a-3p, hsa-miR-520d-3p, hsa-miR-103a-3p,
hsa-miR-6838-5p, hsa-miR-372-3p, hsa-miR-5688, hsa-miR-1234-3p, hsa-miR-24-3p, hsa-miR-302e, hsa-miR-106b-5p, hsa-miR-302d-3p, hsa-miR-3663-5p, hsa-miR-16-5p, hsa-miR-520h, hsa-miR-186-3p, hsa-miR-5589-5p, hsa-miR-4534, hsa-miR-503-5p, hsa-miR-520e-3p, hsa-miR-520g-3p, hsa-miR-7107-5p, hsa-miR-5089-5p, hsa-miR-619-5p, hsa-miR-302c-3p, hsa-miR-6514-5p

microRNA set: riboflavin metabolic process (GO:0006771)
